Metastatic Renal Cell Cancer
Homo sapiens, Harmonizome dataset DisGeNET Gene-Disease Associations

Link: https://www.disgenet.org/browser/0/1/0/C0278678
Set type: disease
Association: gene-disease associations curated from genetic association studies
Measurement: genetic association by data aggregation from genome-wide association and other genetic association studies

Genes (138):
ABCB1, ABCG2, ABO, ACLY, ACVRL1, ADIPOQ, ADIPOR1, ADIPOR2, AKT1, ALB, ANXA1, ANXA6, APOB, APRT, AURKA, AXL, AZIN2, C5AR1, CA9, CCL21, CCR7, CD274, CD80, COL18A1, CRP,
CSF2, CTLA4, CUBN, CXCL8, CXCR1, CXCR4, CYP3A4, CYP3A5, DAB2IP, DCTN6, DLC1, DLEC1, DYNLL1, EIF4EBP1, ENPP3, EOMES, EPHA2, EPHB2, FBXO11, FGF13, FGF2, FGFR2, FLT1, FLT3, FLT4,
FOLH1, FOXP3, GADL1, GALNT10, GJB1, GPT, HILPDA, HLA-DOA, HLA-DQA1, HLA-DRB1, HLA-G, HMGA1, ICAM1, IDO1, IFI27, IFNA1, IFNA13, IFNA2, IL13, IL15, IL2, IL2RA, IL4, IL6, ISG20,
JAG1, KDR, KRT20, MAPK1, MET, MFAP1, MME, MMP2, MS4A1, MTOR, NME1, NRP2, NTN1, NUCLEOLIN, PAX8, PBRM1, PDCD1, PDGFD, PEG3, PELI1, PER2, PGF, PIK3CA, PIK3CB, PIK3CD,
PIK3CG, PITX1, PKLR, PRDM6, PSMD9, PTEN, PTGS2, PTHLH, RBM45, RNPEP, RPL17, RPL17-C18orf32, SERPINB2, SERPINE1, SETD2, SLC12A2, SMUG1, SNCA, SPATA2, STAT3, TFE3, TICAM2, TIMP2, TMED7, TMED7-TICAM2,
TP53, TSC2, TTR, TYMS, UBASH3B, UGT1A1, ULK1, VCAM1, VEGFA, VHL, VIM, VNN2, ZNRD2
